# SABCOMELINE

Organism: Homo sapiens
Source: Probes & Drugs

Targets (5):
- CHRM1 (cholinergic receptor muscarinic 1): biochemical pActivity 7.18
- CHRM2 (cholinergic receptor muscarinic 2): biochemical pActivity 7.18
- CHRM3 (cholinergic receptor muscarinic 3): biochemical pActivity 7.18
- CHRM4 (cholinergic receptor muscarinic 4): biochemical pActivity 7.18
- CHRM5 (cholinergic receptor muscarinic 5): biochemical pActivity 7.18
